Gene set: pihs up genes, dataset: 1a321
Species: Homo sapiens
Database: Enrichr library Enrichr Users Contributed Lists 2020
Set type: gene lists contributed by users
Resource: https://maayanlab.cloud/Enrichr

Genes (593):
ABCA1, ABCA12, ABCA5, ABT1, ACAD8, ACSF2, ACTL6A, ACTR2, ACTR3, ACTR3B, ACTR6, ADAM10, ADAM2, ADAM9, ADGRF5, ADIPOR2, ADNP, ADORA2A, AEBP2, AFDN, AHNAK, AIDA, AK6, AKAP12, ALG11,
ALS2, AMMECR1L, AMOT, ANP32E, ANXA3, AP3B2, AQP7, AQP7B, AQP7P3, ARHGEF15, ARHGEF4, ARHGEF7, ARL1, ARL4A, ARNT2, ARRB1, ARRDC3, ASAP2, ASTE1, ATF3, ATP2C1, ATP2C2, ATP6V1C2, BACH1, BCAP31,
BCCIP, BCL6, BCL6B, BFAR, BHLHE40, BIN3, BLCAP, BRAF, BST2, BTF3, BTNL9, BZW1, C1D, CA4, CACYBP, CALCOCO1, CALM1, CALML3, CAPZA2, CARD10, CBX2, CCDC126, CCDC127, CCDC13, CCDC57,
CCDC88C, CCNY, CCR5, CCSAP, CD300LG, CD33, CD36, CD63, CDC42, CDKN1B, CEBPG, CEP83, CHAD, CHORDC1, CIMAP3, CKS2, CLN3, CLN5, CNKSR3, CNNM4, COPS2, COX17, COX6C, COX7A2, COX7A2P2,
COX7C, CPLX2, CPOX, CRHBP, CRNKL1, CRYGN, CUL2, CWC15, CWC22, CYB5B, CYCS, CYP2J2, CYP8B1, CYYR1, DBF4, DCP2, DCPH1, DCUN1D3, DCUN1D4, DDX31, DDX55, DENND1C, DERL2, DGCR8, DIAPH1,
DIMT1, DLC1, DLG3, DLX5, DNAJA2, DNAJB6, DPM1, DSP, DUSP1, DUSP5, DUSP6, DYNLL1, EDNRB, EEPD1, EFNB1, EFNB2, EGLN1, EHD3, EIF1B, EIF4B, EIF4E, EIF4H, ELL2, ELP3, EMC7,
ENG, EPHB3, ERG, ERGIC1, ERLIN1, ERO1A, ERRFI1, ETNK1, ETS1, EXOC8, EZR, F8, FABP4, FASTKD5, FAT4, FBXL3, FBXO34, FBXO45, FCGR3A, FCGR3B, FER1L5, FEZ2, FGFR1OP2, FIRRE, FKBP3,
FLNB, FLT1, FOXJ2, FOXO4, FRMD4A, FSTL3, FZD10-AS1, G3BP1, GAR1, GBE1, GBP1, GBP2, GBP3, GDI2, GIMAP6, GLA, GLOD4, GLRX3, GNAI3, GPIHBP1, GPN3, GPNMB, GPR171, GPR87, GPT2,
GPX2, GPX3, GRAMD1C, GRB14, GREM2, GRHL1, GRHL3, GRK3, GSAP, GTF2A2, HACE1, HAP1, HARS2, HDAC2, HERPUD1, HEY1, HIKESHI, HMGCS2, HNRNPA2B1, HNRNPA3, HNRNPC, HNRNPCL1, HNRNPCL2, HNRNPCL4, HNRNPD,
HNRNPF, HNRNPK, HNRNPR, HPCAL1, HSBP1, HSPA1A, HSPA1B, HSPA2, HSPBAP1, HSPH1, HTRA1, HTRA4, IER5, IFIT1, IFIT1B, IFIT2, IFITM1, IFITM3, IFT70A, IFT70B, IGSF3, IGSF8, IKBKB, IL1RAPL2, IL20,
IL33R, IL4R, INHBA, IPMK, IST1, ITGAV, ITPR3, IZUMO1, JPH1, JPH2, KANSL1L, KBTBD8, KCNK1, KDM3A, KGD4, KHDRBS3, KIAA0753, KIAA1217, KIT, KLF3, KMT5A, KYAT1, L1CAM, LDHA, LEP,
LEPROTL1, LIMCH1, LIMD1, LINC-PINT, LMAN2L, LMBRD1, LONRF1, LOXHD1, LRRC1, LTF, LYSMD1, MAGOH, MALL, MAP3K1, MAT2B, MBNL3, MCF2L, MDH1, MED21, MED31, MED4, METTL4, METTL6, MFAP1, MGAT3,
MGST2, MGST3, MICAL3, MIR130B, MIR590, MITD1, MLX, MME, MND1, MOK, MORF4L1, MORF4L2, MRPL15, MRPL21, MRPL9, MRPS23, MSRB1, MTFR2, MTHFD1L, MTUS1, MTX1, MYCT1, MZT1, NAA20, NACA,
NAT1, NAT10, NAT2, NCOA4, NDFIP2, NDRG1, NDUFA5, NDUFA8, NDUFAF4, NDUFB4, NECAP1, NECAP2, NECTIN4, NEDD9, NEK11, NEK6, NFIL3, NFKB1, NFYB, NIFK, NMUR1, NNAT, NOD1, NOL11, NOTCH4,
NOVA2, NPFFR2, NPM1, NPNT, NPTN, NRIP1, NRK, NSL1, NTRK2, NUCLEOLIN, NUDCD1, OCRL, OSTC, P4HA1, PAPOLG, PAPPA2, PARD6B, PASK, PATJ, PAX8, PCNP, PDCD10, PDCD4, PDCD6, PDE6G,
PDE9A, PDIA6, PDZD7, PEG3, PFDN6, PGK1, PGLYRP4, PHF10, PHF5A, PIGG, PIK3AP1, PIK3CB, PINX1, PJA1, PKM, PLEKHA2, PLEKHF2, PLIN2, PLXNC1, PMM2, PODXL, POLQ, POLR2H, PPARGC1B, PPIB,
PPIL4, PPP1CC, PPP1R16B, PPP1R1C, PPP1R21, PPP4R1, PRDX1, PREX1, PRKAB2, PRKAR1A, PRKAR2B, PROCR, PRRG1, PRX, PSMA5, PSMD12, PSME1, PSMG2, PTGES3, PTGS2, PTPN12, PTRH2, PTTG1IP, QSOX2, RAD21,
RANBP2, RAP1A, RAPGEF3, RARRES1, RASA2, RASEF, RASSF8, RBM12, RBM14, RBM14-RBM4, RBM19, RBM28, RCC1, RCOR1, RDH13, RGS3, RHCG, RIOK1, RNASEK, RNF125, RNF19A, RPL24, RPL7, RPS16, RPS25,
RRP12, RSL24D1, S100Z, SACK1B, SAE1, SARAF, SASH1, SCARB1, SCHIP1, SCOC, SEC11A, SEC14L1, SEC61G, SEMA3G, SERPIND1, SF3B3, SFXN3, SGK1, SH3BP5, SH3PXD2A, SIGLEC6, SIPA1L1, SLC11A2, SLC25A53, SLC28A1,
SLC2A1, SLC2A4, SLC35F2, SLC38A2, SLC38A3, SLC60A1, SLC6A6, SLC6A8, SLC7A4, SLCO2A1, SMARCA1, SMARCA5, SMN1, SMN2, SMTNL1, SNRPE, SNRPG, SNRPGP15, SOX13, SPAG4, SPATA6L, SPCS2, SPICE1, SPIDR, SPIN4,
SPTLC3, SRSF3, STC2, STIM2, STK24, STMN1, STOM, STX6, STXBP3, SV2B, SYDE1, SYN3, TACSTD2, TAF15, TAF1B, TAF7, TANK, TBC1D22A, TCAM1P, TCEAL9, TCF7, TDP1, TDRP, TENM4, TET3,
TGM1, TIE1, TJP2, TM2D3, TMCO1, TMEM107, TMEM128, TMEM135, TMEM45A, TMPO, TMX1, TNFAIP8, TNFRSF10A, TNFRSF10B, TNFRSF10C, TNFRSF10D, TNKS2, TNMD, TP53TG5, TPBG, TPI1, TPPP, TRIM37, TRIML2, TRIP4,
TRMT11, TRMT112, TTC33, TTK, UBA2, UBA5, UBE2E1, UBE2K, UBE2N, UBE2NL, UBE2Z, UBR1, UGP2, UHRF2, ULBP1, ULBP2, ULBP3, UQCRH, UQCRHL, USP18, USP31, USP41P, USP45, UTP3, VCPIP1,
VCPKMT, VEGFC, VSIG10L, WDR4, WDR43, WDR73, WDR82, XK, YOD1, ZBTB1, ZC3HAV1L, ZKSCAN7, ZMAT2, ZMYND8, ZNF267, ZNF830, ZNF852, ZNHIT3
